PMC3018769__F8
Homo sapiens, Harmonizome dataset PFOCR Pathway Figure Associations 2024

Composite figure from all time points of microarray data showing apoptotic pathways in HepG2 cells when exposed to PCB-153 (70µM) and PCB-77 (70µM) (Pathway Figure Optical Character Recognition, )

Study: PMC3018769
Link: https://pfocr.wikipathways.org/figures/PMC3018769__F8.html
Set type: pathway
Association: protein-pathway associations extracted from figures in published literature
Measurement: association by literature curation

Genes (30):
IL13, TXNIP, NDRG1, MT1G, AQP4, FOS, CASP8, TGFB1, TWIST2, TNF, NFKB2, CYP1A1, CASP3, TBP, AHR, AQP3, MYC, CSF2, BCL2L1, BAX, AKT1, JUN, ARNT, BCL2, GPR65,
MT1X, BID, CREB1, GLI2, TNFSF10
